PHLDA1 (Homo sapiens): relations recorded in curated interaction databases

PHLDA1 interacts with APP (BioGRID) [PMID 21832049]; ASB6 (BioGRID) [PMID 33961781]; CDPF1 (BioGRID) [PMID 32296183]; CREBBP (BioGRID) [PMID 32238831]; CYSRT1 (BioGRID) [PMID 32296183]; DDX39A (BioGRID) [PMID 32393512]; DLG3 (BioGRID) [PMID 35831314]; DNAJB1 (BioGRID) [PMID 17024176]; EEF1AKMT3 (BioGRID) [PMID 33961781]; EGFR (IntAct/BioGRID) [PMID 23956138, 24189400]; EIF3D (IntAct/BioGRID/HPRD) [PMID 11369516]; ELAVL1 (BioGRID) [PMID 19322201]; ERBB3 (IntAct/BioGRID) [PMID 24189400]; F2RL1 (IntAct/BioGRID) [PMID 28298427]; FBXO7 (BioGRID) [PMID 27503909]; FBXW7 (BioGRID) [PMID 33658012]; HNF4A (BIND) [PMID 14988562]; HRAS (BioGRID) [PMID 30639242]; HSPA4 (BioGRID/HPRD) [PMID 17024176]; HSPA4L (HPRD) [PMID 17024176]; HSPB1 (BioGRID) [PMID 17024176]; INF2 (BioGRID) [PMID 33961781]; KPRP (BioGRID) [PMID 32296183]; KRT31 (BioGRID) [PMID 32296183]; KRT40 (BioGRID) [PMID 32296183].
PHLDA1 interacts with KRTAP1-1 (BioGRID) [PMID 32296183]; KRTAP1-3 (BioGRID) [PMID 32296183]; KRTAP10-7 (BioGRID) [PMID 32296183]; KRTAP10-8 (BioGRID) [PMID 32296183]; KRTAP12-2 (BioGRID) [PMID 32296183]; KRTAP12-3 (BioGRID) [PMID 32296183]; KRTAP2-3 (BioGRID) [PMID 32296183]; KRTAP2-4 (BioGRID) [PMID 32296183]; KRTAP3-1 (BioGRID) [PMID 32296183]; KRTAP3-3 (BioGRID) [PMID 32296183]; KRTAP4-12 (IntAct/BioGRID/HPRD) [PMID 16189514]; KRTAP4-2 (BioGRID) [PMID 32296183]; KRTAP5-1 (BioGRID) [PMID 32296183]; KRTAP5-7 (BioGRID) [PMID 32296183]; KRTAP5-9 (BioGRID) [PMID 32296183]; KRTAP6-2 (BioGRID) [PMID 32296183]; KRTAP6-3 (BioGRID) [PMID 32296183]; KRTAP9-2 (BioGRID) [PMID 32296183]; KRTAP9-3 (BioGRID) [PMID 32296183]; KRTAP9-8 (BioGRID) [PMID 32296183]; LGALS13 (BioGRID) [PMID 32296183]; MAD2L2 (IntAct/BioGRID) [PMID 29656893]; MDFI (IntAct/BioGRID/HPRD) [PMID 16189514, 19060904, 32296183]; NBPF19 (BioGRID) [PMID 32296183]; NOTCH2NLA (BioGRID) [PMID 32296183].
PHLDA1 interacts with NPAS1 (BioGRID) [PMID 33961781]; PABPC4 (IntAct/BioGRID/HPRD) [PMID 11369516]; PLSCR1 (IntAct/BioGRID/HPRD) [PMID 16189514]; PPCS (BioGRID) [PMID 35831314]; RIPK1 (IntAct/BioGRID) [PMID 31980649]; RNF4 (BioGRID) [PMID 29180619]; RNPEP (BioGRID) [PMID 35831314]; RPL14 (IntAct/BioGRID) [PMID 11369516]; STAMBP (HPRD) [PMID 11369516]; SULT1C4 (BioGRID) [PMID 33961781]; TRAF4 (BioGRID) [PMID 32296183]; TRAF6 (BioGRID) [PMID 32353516]; TRIM42 (BioGRID) [PMID 32296183]; TRIM66 (BioGRID) [PMID 31753913]; TSPAN4 (BioGRID) [PMID 32296183].